# positive regulation of activated T cell autonomous cell death

Organism: Homo sapiens
Source: Gene Ontology annotations
Aspect: biological process
Evidence codes: IDA direct assay

Any process that activates or increases the frequency, rate or extent of activated T cell autonomous cell death.

Genes annotated directly (1):
- LGALS9 (galectin 9): involved in, IDA (occurs in activated CD8-positive, alpha-beta T cell, human) PMID:20209097

Identifier: GO:0070241
Synonyms: positive regulation of activated T lymphocyte autonomous cell death; positive regulation of activated T-cell autonomous cell death; positive regulation of activated T-lymphocyte autonomous cell death; up regulation of activated T cell autonomous cell death; up-regulation of activated T cell autonomous cell death; upregulation of activated T cell autonomous cell death
Parent terms: is a positive regulation of immune system process; is a positive regulation of T cell apoptotic process; is a regulation of activated T cell autonomous cell death
Regulates: positively regulates activated T cell autonomous cell death
